Organism: Saccharomyces cerevisiae S288C
Source: Gene Ontology annotations
Aspect: molecular function
Evidence codes: IDA direct assay

Genes annotated directly (1):
- TAT2: enables, IDA PMID:10654085

Further genes annotated to more specific terms (12):
AVT6, AVT3, AVT7, HIP1, AVT5, AVT1, AGP1, GAP1, TAT1, BAP2, RTC2, AVT4

GO term: aromatic amino acid transmembrane transporter activity
Enables the transfer of aromatic amino acids from one side of a membrane to the other. Aromatic amino acids have an aromatic ring.
Identifier: GO:0015173
Parent terms: is a carboxylic acid transmembrane transporter activity
Child terms with annotated genes: L-histidine transmembrane transporter activity (6); L-tyrosine transmembrane transporter activity (6); L-phenylalanine transmembrane transporter activity (3); L-tryptophan transmembrane transporter activity (2)
